GO term: intestinal type L enteroendocrine cell differentiation
Species: Danio rerio
Database: Gene Ontology annotations
Description: The process in which relatively unspecialized cells acquire specialized structural and/or functional features of an intestinal type L enteroendocrine cell. Intestinal type L enteroendocrine cells are found in ileum and large intestine and secrete glucagon-like peptides.
Identifier: GO:7770023
Parent terms: is a enteroendocrine cell differentiation; is a intestinal epithelial cell differentiation
Aspect: biological process
Evidence codes: ISS sequence or structural similarity

Genes annotated directly (1):
- arxa (aristaless related homeobox a): involved in, ISS
